phosphate ion homeostasis
Arabidopsis thaliana, Gene Ontology annotations

Any process involved in the maintenance of an internal steady state of phosphate ions within an organism or cell.

Identifier: GO:0055062
Synonyms: Pi homeostasis
Parent terms: is a inorganic ion homeostasis
Child terms with annotated genes: intracellular phosphate ion homeostasis (15)
Aspect: biological process
Evidence codes: IBA biological aspect of ancestor; IDA direct assay; IEA electronic annotation; IEP expression pattern; IGI genetic interaction; IMP mutant phenotype

Genes annotated directly (16):
- AT1G14040 (EXS (ERD1/XPR1/SYG1) family protein): acts upstream of or within, IMP PMID:24420568
- AT1G63010 (Major Facilitator Superfamily with SPX (SYG1/Pho81/XPR1) domain-containing protein): acts upstream of or within, IDA PMID:26554016; IMP PMID:27029856
- AT1G68670 (myb-like transcription factor family protein): acts upstream of or within, IMP PMID:27016098
- CAX1 (cation exchanger 1): acts upstream of or within, IGI with CAX3 PMID:21546457 | involved in, IEA
- CAX3 (cation exchanger 3): acts upstream of or within, IGI with CAX1 PMID:21546457 | involved in, IEA
- G3Pp1 (putative glycerol-3-phosphate transporter 1): acts upstream of or within, IEP PMID:21788361 | involved in, IBA; IEA
- G3Pp2 (root hair specific 15): acts upstream of or within, IEP PMID:21788361 | involved in, IBA; IEA
- G3Pp3 (Major facilitator superfamily protein): acts upstream of or within, IEP PMID:21788361 | involved in, IBA; IEA
- G3Pp4 (Major facilitator superfamily protein): acts upstream of or within, IEP PMID:21788361 | involved in, IBA; IEA
- G3Pp5 (Major facilitator superfamily protein): acts upstream of or within, IEP PMID:21788361 | involved in, IEA
- IPK1 (inositol-pentakisphosphate 2-kinase 1): acts upstream of or within, IMP PMID:25155524
- MYB62 (myb domain protein 62): involved in, IMP PMID:19529828
- PAP26 (purple acid phosphatase 26): acts upstream of or within, IMP PMID:20348213 | involved in, IBA
- PHO2 (phosphate 2): acts upstream of or within, IMP PMID:18390805
- SPX4 (SPX domain-containing protein 4): acts upstream of or within, IMP PMID:31262954
- ZAT6 (6): involved in, IGI PMID:17631527

Further genes annotated to more specific terms (13):
- AT1G26730 (EXS (ERD1/XPR1/SYG1) family protein)
- AT1G35350 (EXS (ERD1/XPR1/SYG1) family protein)
- AT1G69480 (EXS (ERD1/XPR1/SYG1) family protein)
- AT2G03240 (EXS (ERD1/XPR1/SYG1) family protein)
- AT2G03250 (EXS (ERD1/XPR1/SYG1) family protein)
- AT2G03260 (EXS (ERD1/XPR1/SYG1) family protein)
- AT3G29060 (EXS (ERD1/XPR1/SYG1) family protein)
- PAP17 (purple acid phosphatase 17)
- PHO1 (phosphate 1)
- PHO1;H1 (EXS (ERD1/XPR1/SYG1) family protein)
- SHB1 (EXS (ERD1/XPR1/SYG1) family protein)
- SRG3 (senescence-related gene 3)
- SVL2 (SHV3-like 2)
